# paranoid schizophrenia

Organism: Mus musculus
Source: Alliance of Genome Resources disease annotations
Evidence codes: IEA electronic annotation

A schizophrenia characterized by delusions or auditory hallucinations of persecution or being plotted against without thought disorder, disorganized behavior, or affective flattening.

Associated genes (3):
- Hspa1a (heat shock protein family A (Hsp70) member 1A): implicated via orthology, IEA based on HSPA1A (Hsa)
- Kcnn3 (potassium intermediate/small conductance calcium-activated channel, subfamily N, member 3): implicated via orthology, IEA based on KCNN3 (Hsa)
- Pax6 (paired box 6): implicated via orthology, IEA based on PAX6 (Hsa)

Identifier: DOID:1229
Synonyms: chronic paranoid schizophrenia; paranoid schizophrenias; paranoid type schizophrenia; paranoid type schizophrenia subchronic state; paraphrenia - late; paraphrenic schizophrenia
Parent terms: is a schizophrenia
